# primaquine diphosphate

Organism: Homo sapiens
Source: DSigDB
Evidence: ChEMBL activity

Targets (1):
- THRB (thyroid hormone receptor beta): Potency 22387.2 nM
